# leukocyte proliferation

Organism: Canis lupus familiaris
Source: Gene Ontology annotations
Aspect: biological process
Evidence codes: IEA electronic annotation

The expansion of a leukocyte population by cell division.

Genes annotated directly (1):
- F2RL1 (F2R like trypsin receptor 1): involved in, IEA

Further genes annotated to more specific terms (22):
- CD180 (CD180 molecule)
- CD19 (CD19 molecule)
- CD40LG (CD40 ligand)
- CD70 (CD70 molecule)
- CD79A (CD79a molecule)
- CLU (clusterin)
- CSF1 (colony stimulating factor 1)
- CSF1R (colony stimulating factor 1 receptor)
- CTPS1 (CTP synthase 1)
- EBI3 (Epstein-Barr virus induced 3)
- GAPT (GRB2 binding adaptor protein, transmembrane)
- GJA1 (gap junction protein alpha 1)
- HELLS (helicase, lymphoid specific)
- ICAM3 (intercellular adhesion molecule 3)
- IL34 (interleukin 34)
- LMBR1L (limb development membrane protein 1 like)
- NFKBIZ (NFKB inhibitor zeta)
- PTPRC (protein tyrosine phosphatase receptor type C)
- RASGRP1 (RAS guanyl releasing protein 1)
- SLAMF1 (signaling lymphocytic activation molecule family member 1)
- TNFSF18 (TNF superfamily member 18)
- VAV1 (vav guanine nucleotide exchange factor 1)

Identifier: GO:0070661
Parent terms: is a cell population proliferation
Child terms with annotated genes: mononuclear cell proliferation (18); macrophage proliferation (4)
